Organism: Homo sapiens
Source: Harmonizome dataset HMDB Metabolites of Enzymes
Set type: metabolite
Association: protein-metabolite associations by manual literature curation
Measurement: association by literature curation

Genes (34):
- APOA4 (apolipoprotein A4)
- PNLIPRP2 (pancreatic lipase related protein 2 (gene/pseudogene))
- CES1 (carboxylesterase 1)
- DGAT2 (diacylglycerol O-acyltransferase 2)
- CPT1A (carnitine palmitoyltransferase 1A)
- MOGAT1 (monoacylglycerol O-acyltransferase 1)
- APOC3 (apolipoprotein C3)
- PLB1 (phospholipase B1)
- PNLIPRP1 (pancreatic lipase related protein 1)
- MTTP (microsomal triglyceride transfer protein)
- MOGAT3 (monoacylglycerol O-acyltransferase 3)
- SLC27A1 (solute carrier family 27 member 1)
- APOA1 (apolipoprotein A1)
- PNPLA4 (patatin like domain 4, phospholipase and triacylglycerol lipase)
- APOB (apolipoprotein B)
- CPT2 (carnitine palmitoyltransferase 2)
- LIPG (lipase G, endothelial type)
- APOA5 (apolipoprotein A5)
- CD36 (CD36 molecule (CD36 blood group))
- CPT1B (carnitine palmitoyltransferase 1B)
- PNPLA3 (patatin like domain 3, 1-acylglycerol-3-phosphate O-acyltransferase)
- MGLL (monoglyceride lipase)
- APOE (apolipoprotein E)
- LIPF (lipase F, gastric type)
- PNLIP (pancreatic lipase)
- DGAT1 (diacylglycerol O-acyltransferase 1)
- LIPA (lipase A, lysosomal acid type)
- CETP (cholesteryl ester transfer protein)
- MOGAT2 (monoacylglycerol O-acyltransferase 2)
- LIPE (lipase E, hormone sensitive type)
- LPL (lipoprotein lipase)
- LIPC (lipase C, hepatic type)
- CEL (carboxyl ester lipase)
- P4HB (prolyl 4-hydroxylase subunit beta)

Set: TG(18:3(6Z,9Z,12Z)/22:5(4Z,7Z,10Z,13Z,16Z)/20:4(5Z,8Z,11Z,14Z))
Link: http://www.hmdb.ca/metabolites/HMDB53156
